Organism: Homo sapiens
Source: Enrichr library DisGeNET
Set type: genes associated with a disease
Resource: https://www.disgenet.org

Genes (128):
IL10, GSTM1, FOXP3, HLA-DQB1, CYP2C19, CCL5, CXCL12, NR3C1, KRT18, IFNG, PDC, FH, IL22, CD40LG, TRAF6, GATA2, IL17A, FAS, HLA-DRB1, AIRE, LGALS9, POMC, IL2RA, CTLA4, HPGDS,
GOLM1, WDR11, DLAT, LEP, FCGR2B, LOC107987479, TNFSF13B, C4A, CYP1A2, CXCL10, HAMP, CYP2D7, ISG20, TLX2, CXCL1, RNPC3, CYP2D6, GSTM2, CYP2E1, TLR3, HLA-A, TGFB1, FASLG, HHIP, CCL2,
IL1A, IL1B, IFNA1, TNF, STAT4, HAVCR2, MMP1, CD274, CD28, IL1RN, CARD10, ENAM, FCRL3, AMELX, INS, AAAS, APP, GEM, HLA-DOA, HLA-B, PDCD1LG2, CYP2C9, ASPH, SH2B3, IFNA13,
HLA-C, HLA-DPB1, OPRD1, HLA-DRB4, TNFRSF14, IL5, CYP3A4, TPO, IL18, NOS2, RORC, CD74, KRT8, MIF, TNFAIP3, TPMT, NOX4, DBT, C1S, PSC, BW54, RPS20, HLA-DQA1, STXBP2, RBM45,
PPIG, LOC105369230, RIT2, TEC, IL4R, GSTT1, IL13, HT, HLA-DRB3, ALDOB, IFNL3, VDR, IL2, SEPSECS, IL6, GPT, PTPRC, IL9, IL4, MTG1, KIR3DL1, CYP2B6, FTCD, PDIA3, HRAS,
FCGR2A, ARG1, KIR2DS1

Gene set: Hepatitis, Autoimmune
